SIRT3
Homo sapiens, miEAA, NPInter mature

microRNAs (4):
- hsa-miR-103b
- hsa-miR-449b-3p
- hsa-miR-494-3p
- hsa-miR-579-3p
